Organism: Homo sapiens
Source: miEAA, miRPathDB GO Molecular function mature

microRNAs (15):
- hsa-miR-128-3p
- hsa-miR-130b-3p
- hsa-miR-133b
- hsa-miR-140-5p
- hsa-miR-141-3p
- hsa-miR-152-3p
- hsa-miR-190a-3p
- hsa-miR-200a-3p
- hsa-miR-200b-3p
- hsa-miR-200c-3p
- hsa-miR-21-5p
- hsa-miR-223-5p
- hsa-miR-34a-5p
- hsa-miR-5011-5p
- hsa-miR-6765-5p

microRNA set: transmembrane receptor protein tyrosine kinase activity
